FANCC (Homo sapiens): relations recorded in MSigDB transcription factor motif sets

FANCC has its expression controlled by E2F1; E2F4; HSF1; RB1; TFDP1; TFDP2.